PMC6628922 F5
Homo sapiens, Enrichr library PFOCR Pathways 2023

Study: PMC6628922
Set type: genes read from a pathway figure of a published paper
Resource: https://pfocr.wikipathways.org/

Genes (17):
AAK1, CRK, CTNNB1, CTNND1, CTTN, CYBA, DAB2, F2, FER, GAK, MME, MYL6, PLP2, PXN, RAC1, THY1, VASP
